Organism: Drosophila melanogaster
Source: FlyBase phenotype annotations (phenotypic class, or the anatomical structure affected)

Genes whose perturbation gives this phenotype (4):
- Blos1 (Biogenesis of lysosome-related organelles complex 1, subunit 1): Blos1<ex65> PMID:20015953; Blos1<ex2> PMID:20015953
- or (orange): or<1> PMID:10954086; or<49h> PMID:10954086
- rb (ruby): rb<1> PMID:10954086
- rst (roughest): rst<D> PMID:12782271

Further genes annotated to more specific terms (6):
- kar (karmoisin)
- oc (ocelliless)
- po (pale ocelli)
- rs (rose)
- v (vermilion)
- w (white)

Phenotype: photoreceptor cell pigment granule
Any pigment granule (FBbt:00004234) that is part of some light-sensitive neuron (FBbt:00004211).
Identifier: FBbt:00005236
Parent terms: is a pigment granule; part of light-sensitive neuron
Child terms with annotated genes: ocellus pigment granule (6)
